# Dn4 cells, NA

Organism: Mus musculus
Source: singleCellBase
Tissue: NA

Markers, PMID 30765463 (4):
- Cd4 (CD4 antigen)
- Cd8
- Id3 (inhibitor of DNA binding 3)
- Rorc (RAR-related orphan receptor gamma)

Papers: The transcription factor Duxbl mediates elimination of pre-T cells that fail beta-selection
